# neuromuscular process controlling balance

Organism: Bos taurus
Source: Gene Ontology annotations
Aspect: biological process
Evidence codes: IEA electronic annotation; ISA sequence alignment; ISS sequence or structural similarity

Any process that an organism uses to control its balance, the orientation of the organism (or the head of the organism) in relation to the source of gravity. In humans and animals, balance is perceived through visual cues, the labyrinth system of the inner ears and information from skin pressure receptors and muscle and joint receptors.

Genes annotated directly (2):
- NEFL (neurofilament light chain): involved in, ISS
- KCNMA1 (potassium calcium-activated channel subfamily M alpha 1): involved in, ISA PMID:8973172

Genes annotated directly: involved in, IEA (9):
CLRN1 CNTNAP1 DLG4 NEUROG1 NLGN2 PAFAH1B1 SHANK1 TIFAB USH1C

Further genes annotated to more specific terms (4):
CDH23, PCDH15, USH1G, MYO7A

Identifier: GO:0050885
Parent terms: is a neuromuscular process
Child terms with annotated genes: equilibrioception (6)
